HMX2 (H6 family homeobox 2)
Homo sapiens, ChEA3 tissue library, colon

Content: genes co-expressed with the factor in samples of this tissue

Co-expressed genes (300):
PRELID1P4, GJA1P1, GNG5P3, AC008753.3, CLK3P2, OR4Q1P, RP11-434D2.8, LCE2D, NRBF2P1, GEMIN8P3, RP11-524L6.2, BCRP7, PPIAP29, GNG5B, KRTAP10-11, AC073069.2, RP11-560B16.5, RPSAP33, NF1P11, RP11-74K11.1, XXBAC-BPG248L24.12, RP11-420K14.1, RP11-1060J15.3, GPHA2, AC005014.5,
CCL2, RP11-434D2.9, YWHAZP4, RPL7P59, MT1A, RP11-356M20.2, ZEB2P1, LDHAL6EP, PABPN1, CCL8, HNRNPCL1, ATP5PO, RPL12P2, RXRG, WNT1, MYF5, TYROBP, ARV1, PNLIPRP2, OCEL1, MYOC, PPP2R1B, RP5-862P8.3, TMEM42, KLHL32,
TIMM10B, HGH1, HSPB1P2, CREB3L4, ZSWIM4, RP11-599B13.6, C16orf89, SPIN2B, TMEM185A, HIC1, DHRSX, HSP90AB3P, FDX1, LEMD3, BCL2L10, DEGS2, HSD17B1, IGKV1-12, PRRT3, MAIP1, SMPDL3A, PCSK1N, PMS2P7, WDR48, RPL15P18,
ZXDA, RP11-685B14.3, RNF5P1, NACAP8, CIAPIN1, RP11-92K2.2, PTGER2, RP11-666O2.4, SPSB1, SERPINA6, SERBP1P5, ADAMDEC1, TSPAN7, FXYD1, TMEM11, RTP5, FAM120AOS, RPSAP1, AC111200.7, PNPLA7, RARRES2P11, DMRTA1, KRT84, SIGIRR, RP11-234A1.1,
DNAJB1P1, MTND2P21, KRTCAP2, AC079355.1, SPDEF, FKBP1C, ACTRT1, PRMT7, SIK3, AGK, RP11-655M14.4, HSPD1P18, ARHGEF33, FAM8A5P, GSTP1, PHB1P10, EIF4EBP2P2, NXPE2, SLC25A38, ARHGAP42P3, HEATR3, CRBN, GEMIN7, ABI3, GS1-124K5.9,
RP11-356I18.1, FRMD1, RP11-25H11.1, ELMO3, ALKBH3, EFNA4, RPL7AP6, PMS2P4, POLR3GL, MED30, OR52I2, TNFSF10, P2RY6, MPC1, AC103564.6, FAAH, HPGDS, ERICH1, TEFM, RABL3, CHADL, PRIMPOL, LTC4S, TMEM25, IGHMBP2,
LRRTM1, ZFP3, AC091633.2, RP11-80H18.3, ABCC6P1, NDUFA12, ACBD3, TMEM238L, LXN, WFDC2, SMIM22, AC074367.1, ATP6V1G1, COMMD3-BMI1, SPTSSA, TMPRSS4, LAD1, RWDD3, CNGA1, HSPE1, SSBP2, UBQLN4P1, KRT8P43, PHYHIP, TM9SF1,
NDUFB2, TPM3P1, BLNK, FAM117A, U2AF1, SLC26A6, CHCHD2P9, IKBKB, ATG5, NKAIN3, HSPA8P5, LHPP, LMAN2L, TRBV2, TECR, METTL25, LAMTOR1, WDR20, MRPS6, CHMP2B, RBM42, ZDHHC13, NTRK1, CTSC, MED29,
MARK2, COMMD5, NCK1, CLEC3B, RBM45, CIDECP1, TAB1, NALF1, PSMC1P3, PRR34, RP11-178L8.4, PLA2G10, C8orf88, DEDD, DHRS7B, HTR3E, TPT1P2, CYP39A1, PLSCR1, ZNF771, ASTE1, CTD-2006C1.13, ING2, RCE1, KRT8P30,
RNASE1, PDE6G, ESPNP, TLDC2, CISD1, RAB19, TANGO2, LMBRD1, GLYCTK, TM4SF5, HINT2, TCEA1, DELE1, HMGN3, RPF1, PIP4P2, ZNF799, COX16, NOXO1, C15orf61, SLC25A5, VRK3, SLC35F2, SCFD1, RP4-635A23.4,
FXNP2, TMA16, DPP3, FCER1G, HMGN5, VPS37B, NDRG2, SHD, PCDH20, PPP1R26P4, SENP8, SNAPC5, WWP1P1, RP11-255I10.1, CTD-2666L21.3, PLEKHB1, POLE4, IP6K2, PRRG2, DYNLT2B, NCBP2AS2, RABAC1, RP11-80I15.1, FABP5P11, CH507-396I9.7,
RP11-439L8.2, MED4, CKMT2, MAP10, RBKS, THAP7, AC023491.2, RP11-592N21.1, PDCL, RP11-1021N1.1, EIF1, SLC52A3, KRTCAP3, RP11-763B22.11, IMP3, ACTL10, FOXS1, P2RY10, RP11-290L1.4, PCDH19, EIF4EBP3, ACOX3, BCKDHA, DHRS7, VMO1
